focal segmental glomerulosclerosis 9
Homo sapiens, Alliance of Genome Resources disease annotations

A focal segmental glomerulosclerosis that has material basis in an autosomal recessive mutation of the CRB2 gene on chromosome 9q33.3.

Identifier: DOID:0111134
Synonyms: FSGS9
Parent terms: is a autosomal recessive disease; is a focal segmental glomerulosclerosis
Evidence codes: IAGP association of genotype and phenotype

Associated genes (1):
- CRB2 (crumbs cell polarity complex component 2): implicated, IAGP
